# JHU-029

Organism: Homo sapiens
Source: Harmonizome dataset COSMIC Cell Line Gene Mutation Profiles
Set type: cell line
Association: gene-cell line associations by mutation of gene in cell line
Measurement: gene mutation by data aggregation

Human head and neck squamous cell carcinoma (HNSCC) cell line. (BRENDA Tissue and Enzyme Source Ontology, BTO_0003888)

Genes (569):
AATF, ABCA13, ABCA5, ABCA8, ABCB5, ABCG5, ABI3BP, ADAM21, ADCY10, ADGRE2, ADGRL1, ADGRL3, AFDN, AFF2, AHNAK2, AKAP1, ALPK3, ANKRD11, ANKRD30A, ANKRD36C, ANXA1, AP2A1, AP3B2, AP3M2, AP5M1,
APBA3, AQR, ARAP2, ARHGAP21, ARHGEF1, ARHGEF17, ARHGEF9, ARID1A, ASAP1, ASPH, ASPHD1, ASTN1, ASXL1, ATAD3C, ATAT1, ATF7, ATG2A, ATG7, ATM, ATP2B3, BAIAP3, BCL2L11, BCL6B, BCOR, BMP3,
BMPR2, BNC1, BRCA2, BSCL2, BTNL9, BUD31, C1QTNF12, CACHD1, CACNA1B, CACNA1G, CANX, CAPN1, CAPN14, CATSPER4, CCDC141, CCDC175, CCDC180, CCT6B, CD200R1L, CD74, CD96, CDC123, CDC42EP3, CDH23, CDH7,
CDHR2, CEMIP2, CENPC, CFAP100, CFAP43, CGB1, CHL1, CHPF, CHRFAM7A, CHTF18, CHTF8, CIC, CLCF1, CLEC4C, CLRN2, CLU, CNTN1, CNTNAP3B, COBL, COL14A1, COL17A1, COL4A2, COL4A2-AS2, COL6A1, COMT,
COPS6, COX10, COX4I2, CPZ, CSF1R, CSMD1, CSMD2, CSMD3, CSNK2A2, CSTF3, CTNNA3, CTRC, CTSW, CUX1, CXCR6, CYC1, CYP17A1, CYP4A11, DACH2, DBF4B, DCAF4L2, DCTN2, DDX51, DECR2, DEFB125,
DGKI, DHRS2, DHRS7B, DMXL1, DMXL2, DNAAF1, DNAH10, DNAH11, DNAH17, DNAH2, DNAH3, DNAH9, DOCK1, DOCK2, DOCK6, DOK3, DOK7, DOP1B, DPYS, DST, DTNBP1, DTX2, DUSP11, DYSF, EIF2B5,
EIPR1, ELOB, ELOVL5, EML2, ENPP7, EPHB3, EPPK1, EXTL3, F12, FAM120A, FAM135B, FAM90A20, FASN, FAT2, FBLN7, FBXL7, FBXO15, FBXO40, FBXO46, FCGBP, FCGR2A, FCHSD1, FGD5, FGF7, FKBP6,
FLRT2, FMNL1, FOSL1, FREM1, FRMD3, FRMD5, FRYL, FUT6, GABRA2, GAK, GATD1, GDF5, GFRA3, GLT6D1, GPR107, GPR135, GPR149, GPR15, GRB14, GRB7, GREM2, GRID1, GRIN2A, GRIN3A, GRM8,
GUCA1C, GUCY1B1, HCRTR1, HDAC5, HDX, HELZ2, HERC4, HK1, HMBS, HMGB1, HNMT, HOXA13, HSPA4L, HSPG2, HTT, HYI, HYOU1, IFNL3, IFT80, IGF1R, IL17RD, IL31, IL33R, IMMT, INSL6,
INTS10, IPO4, IRF8, IRGC, ITGB4, ITPR2, KCNJ12, KCNS2, KCNT2, KCTD7, KIAA1671, KIF21A, KLC3, KLHL22, KMT2C, KMT2D, KNL1, KRT38, KRTAP1-1, KRTAP19-8, KRTAP4-11, KRTAP4-2, KRTAP4-6, KRTAP9-8, L1TD1,
LAMA5, LDLR, LENG1, LENG9, LETM2, LILRB1, LILRB3, LIPH, LOC541473, LOXHD1, LRIT3, LRP12, LRP1B, LRRC53, LRRC75A, LTBP1, MAGEB17, MAGEF1, MAPKBP1, MATR3, MCF2L2, MCTP1, MED12L, MLPH, MMACHC,
MMP11, MMP16, MORC1, MPO, MR1, MRE11, MRGPRX4, MRPS15, MSC, MSN, MTCL2, MTHFD2, MTRR, MUC16, MUC17, MUC2, MUC20, MUC4, MYCBP2, MYH11, MYH7, MYLK, MYO5C, MYO9A, MYO9B,
MYOM2, NABP2, NAMPTP1, NASP, NAV3, NBPF6, NCAM2, NDNF, NDST1, NKX3-2, NLRC5, NLRP12, NLRP5, NME8, NOB1, NOC4L, NPAS2, NR2C2, NRAP, NRP1, NSD1, NSUN5, NUP88, NUP98, NUTM2F,
OCLN, OPLAH, OR10G8, OR10J5, OR11G2, OR1M1, OR2T2, OR4C12, OR4K14, OR4S2, OR51E2, OR51V1, OR5A1, OR6X1, OR8B8, OSGIN1, OXTR, P3H4, PCBP4, PCDH15, PCDH8, PCDHA1, PCDHB11, PCDHB5, PCDHB6,
PCDHB8, PCLO, PDE10A, PGAP1, PGBD5, PHF20L1, PHLDB2, PIK3CA, PITRM1, PJA2, PKD1L3, PLB1, PLCB3, PLEKHG4, PLEKHH2, PLEKHH3, PMS2, PNPLA6, POLN, POLR1A, POLR2D, POLR2M, POM121, POTEG, PPEF2,
PPHLN1, PPM1E, PPP2R2B, PPP2R5B, PPY, PRAM1, PRKAA2, PRKDC, PRMT9, PRSS12, PSD, PSG5, PSPC1, PSTPIP1, PTGER3, PTP4A2, PTPN4, PTPRF, PTPRS, PVR, PXN, PYGM, QSOX1, RAD9B, RASEF,
RASSF2, RBM20, RBM27, RFX6, RGL3, RGPD4, RHBDF2, RHOA, RHOBTB1, RHOBTB3, RHPN1, RHPN2, RIC1, RNF17, RNF31, RP1L1, RPL28, RPRD1A, RPS6KA4, RREB1, RRH, RRP12, RSU1, RXFP4, RYR3,
SACS, SALL1, SAMD9, SARNP, SCAF8, SCN4A, SDF4, SEC31B, SECISBP2L, SEL1L3, SEMA3E, SENP7, SFXN4, SHTN1, SI, SIRPA, SIX1, SLC10A2, SLC15A1, SLC17A1, SLC17A5, SLC17A6, SLC23A3, SLC26A5, SLC38A10,
SLC38A2, SLC6A7, SLC7A4, SLC8A1, SLC9A9, SMC1A, SMC4, SMIM11P1, SMIM43, SMPD4, SORCS2, SOX1, SOX6, SPATA13, SPTBN5, SRCIN1, SRSF10, SRSF6, SSR3, SSX2IP, ST14, ST18, STEAP3, STK31, STRN4,
STX10, STXBP5L, SULT1A4, SURF1, SV2C, SYBU, SYCP1, SYNE2, TACC2, TAOK1, TAS2R16, TBC1D31, TBCD, TBX6, TCP11L2, TDH, TECPR2, TFAM, THOC7, THSD1, THSD7A, TJP2, TLN1, TLX2, TM9SF3,
TMC5, TMEM176A, TMEM215, TMEM236, TMEM270, TNIP3, TNS2, TOP2A, TP53, TRAPPC3, TREM1, TRIM49, TRIM49B, TRIO, TSGA10IP, TSPYL6, TTBK1, TTC17, TTLL2, TTN, TUBA3D, UBE4A, UBXN2B, UGT3A2, UNC5B,
UNC93A, USH1C, USH2A, USP2, USP34, USP35, USP6, UTP15, VCF2, VRK3, WDR41, WDR59, WDR62, WDR64, WDR87, WDR90, WWC2, XIAP, XPO6, ZBTB4, ZBTB41, ZBTB8B, ZDHHC11B, ZFAND4, ZFHX2,
ZMYND8, ZNF234, ZNF26, ZNF28, ZNF493, ZNF536, ZNF547, ZNF585B, ZNF618, ZNF624, ZNF667, ZNF713, ZNF792, ZNF8, ZNF804A, ZNF84, ZNF862, ZNF91, ZP4
